Organism: Gallus gallus
Source: Gene Ontology annotations
Aspect: cellular component
Evidence codes: IEA electronic annotation

Genes annotated directly: located in, IEA (18):
- ABCB6 (ATP binding cassette subfamily B member 6)
- ATP13A2 (ATPase 13A2)
- CD63 (CD63 molecule)
- CHMP1B
- CHMP2A
- CHMP2B
- CHMP3
- CHMP4C
- CHMP5
- CHMP7
- HGS (hepatocyte growth factor-regulated tyrosine kinase substrate)
- HMP19 (HMP19 protein)
- LAPTM4B (lysosomal protein transmembrane 4 beta)
- NSG1 (neuronal vesicle trafficking associated 1)
- PMEL (premelanosome protein)
- SLC9A8 (solute carrier family 9 member A8)
- SORL1 (sortilin related receptor 1)
- TMEM9 (transmembrane protein 9)

GO term: multivesicular body membrane
The lipid bilayer surrounding a multivesicular body.
Identifier: GO:0032585
Synonyms: multivesicular endosome membrane; MVB membrane; MVE membrane
Parent terms: is a late endosome membrane; part of multivesicular body
